Disease: muscular dystrophy-dystroglycanopathy type B5
Species: Xenopus tropicalis
Database: Alliance of Genome Resources disease annotations
Description: A congenital muscular dystrophy characterized by autosomal recessive inheritance of muscular dystrophy with variable penetrance of intellectual disability and structural brain abnormalities that has material basis in homozygous or compound heterozygous mutation in the FKRP gene on chromosome 19q13.3.
Identifier: DOID:0110635
Synonyms: congenital muscular dystrophy 1C; congenital muscular dystrophy-dystroglycanopathy with or without impaired intellectual development, type B5; congenital muscular dystrophy, FKRP-related; MDC1C; MDDGB5; muscular dystrophy-dystroglycanopathy (congenital with or without impaired intellectual development), type B, 5
Parent terms: is a autosomal recessive disease; is a muscular dystrophy-dystroglycanopathy type B
Evidence codes: IEA electronic annotation

Associated genes (1):
- fkrp (fukutin related protein): implicated via orthology, IEA based on FKRP (Hsa), Fkrp (Mmu)
